Organism: Mus musculus
Source: Alliance of Genome Resources curated wild-type expression (part 2 of 2)
Aspect: anatomical structure

Genes expressed here, continued:
- Dll1 (delta like canonical Notch ligand 1): (TS22, RT-PCR) PMID:23531410
- Nup43: (TS23, RNA in situ) PMID:21267068
- Fmod: (TS23, RNA in situ) PMID:21267068
- Krt13: (TS23, RNA in situ) PMID:21267068
- Ide: (TS23, RNA in situ) PMID:21267068
- Slc27a1: (TS23, RNA in situ) PMID:21267068
- Nptx1: (TS23, RNA in situ) PMID:21267068
- Prkar1a: (TS21, RNA in situ) PMID:24755349; (TS22, RNA in situ) PMID:24755349
- Polr2b: (TS23, RNA in situ) PMID:21267068
- Stbd1: (TS23, RNA in situ) PMID:21267068
- Ppp3r2: (TS27, RNA in situ) PMID:22984995
- Pcdha7: (TS23, RNA in situ) PMID:21267068
- Arl8b: (TS23, RNA in situ) PMID:21267068
- Rps27l: (TS23, RNA in situ) PMID:21267068
- Kdf1: (TS23, RNA in situ) PMID:21267068
- Agap1: (TS23, RNA in situ) PMID:21267068
- Ngf (nerve growth factor): (TS22, RNA in situ) PMID:15604101
- Tmem9: (TS23, RNA in situ) PMID:21267068
- Uchl4: (TS23, RNA in situ) PMID:21267068
- Cycs: (TS23, RNA in situ) PMID:21267068
- Hap1 (huntingtin-associated protein 1): (TS23, RNA in situ) PMID:21267068
- Bmp7: (TS26, RNA in situ) PMID:30980961; (TS27, RNA in situ) PMID:30980961; 1 more
- Crtac1: (TS23, RNA in situ) PMID:21267068
- Ak4: (TS23, RNA in situ) PMID:21267068
- Slc25a39: (TS23, RNA in situ) PMID:21267068
- Egr3: (TS23, RNA in situ) PMID:21267068
- Efnb2: (TS23, RNA in situ) PMID:21267068
- Klf4: (TS23, RNA in situ) PMID:21267068
- Pak6: (TS23, RNA in situ) PMID:21267068
- Fkbp14: (TS23, RNA in situ) PMID:21267068
- Nhs: (TS24, RNA in situ) PMID:14564667
- Orc5 (origin recognition complex, subunit 5): (TS23, RNA in situ) PMID:21267068
- Bcl7a: (TS23, RNA in situ) PMID:21267068
- Psmd12: (TS23, RNA in situ) PMID:21267068
- Stam2: (TS23, RNA in situ) PMID:21267068
- Zfp536: (TS23, RNA in situ) PMID:21267068
- Adk: (TS23, RNA in situ) PMID:21267068
- Slc35f2: (TS23, RNA in situ) PMID:21267068
- P4ha1: (TS23, RNA in situ) PMID:21267068
- Slc36a1 (solute carrier family 36 (proton/amino acid symporter), member 1): (TS23, RNA in situ) PMID:21267068
- Zfp462: (TS23, RNA in situ) PMID:21267068
- Ctse: (TS23, RNA in situ) PMID:21267068
- Rimklb: (TS23, RNA in situ) PMID:21267068
- Patz1: (TS23, RNA in situ) PMID:21267068
- Gjb3: (TS23, RNA in situ) PMID:21267068
- Dusp5: (TS23, RNA in situ) PMID:21267068
- Smad5: (TS23, RNA in situ) PMID:21267068
- Clca2: (TS23, RNA in situ) PMID:21267068
- Slc39a10: (TS23, RNA in situ) PMID:21267068
- Ctnna2: (TS23, RNA in situ) PMID:21267068
- Gli1: (TS22, RNA in situ) PMID:9655803; (TS21, RNA in situ) PMID:9655803; 2 more
- Shb: (TS23, RNA in situ) PMID:21267068
- D630045J12Rik: (TS23, RNA in situ) PMID:21267068
- Jup: (TS23, RNA in situ) PMID:21267068
- Fabp3: (TS23, RNA in situ) PMID:21267068
- Apbb1ip: (TS23, RNA in situ) PMID:21267068
- Nectin4: (TS23, RNA in situ) PMID:21267068; (TS21, RNA in situ) PMID:21038445
- Ppl: (TS23, RNA in situ) PMID:21267068
- Ube2e1: (TS23, RNA in situ) PMID:21267068
- Slc38a2: (TS23, RNA in situ) PMID:21267068
- Polr2k: (TS23, RNA in situ) PMID:21267068
- Frmd5 (FERM domain containing 5): (TS23, RNA in situ) PMID:21267068
- Ermp1: (TS23, RNA in situ) PMID:21267068
- Foxg1: (TS23, RNA in situ) PMID:21267068
- Sgms2: (TS23, RNA in situ) PMID:21267068
- Coxfa4: (TS23, RNA in situ) PMID:21267068
- Bmp4: (TS27, RNA in situ) PMID:30980961; (TS22, RNA in situ) PMID:30980961; 2 more
- Fam180a: (TS23, RNA in situ) PMID:21267068
- Gm6676 (predicted gene 6676): (TS23, RNA in situ) PMID:21267068
- Dpy30: (TS23, RNA in situ) PMID:21267068
- Lamp5: (TS23, RNA in situ) PMID:21267068
- Erbb2: (TS23, RNA in situ) PMID:21267068
- Zfp664 (zinc finger protein 664): (TS23, RNA in situ) PMID:21267068
- Yeats4: (TS24, RNA in situ) PMID:33460639
- Lratd2: (TS23, RNA in situ) PMID:21267068
- Has3: (TS23, RNA in situ) PMID:21267068
- Cep170b: (TS23, RNA in situ) PMID:21267068
- Exosc7: (TS23, RNA in situ) PMID:21267068
- D16Ertd472e (DNA segment, Chr 16, ERATO Doi 472, expressed): (TS23, RNA in situ) PMID:21267068
- Hsp90aa1: (TS23, RNA in situ) PMID:21267068
- Iars1: (TS23, RNA in situ) PMID:21267068
- Lef1: (TS22, RT-PCR) PMID:35114852; (TS22, RNA in situ) PMID:35114852
- Krt4: (TS23, RNA in situ) PMID:21267068
- Tspear: (TS23, RNA in situ) PMID:21267068
- C9orf72: (TS23, RNA in situ) PMID:21267068
- Smarca4: (TS23, RNA in situ) PMID:21267068
- Fam110d: (TS23, RNA in situ) PMID:21267068
- Rnf144b: (TS23, RNA in situ) PMID:21267068
- Uhrf1: (TS23, RNA in situ) PMID:21267068
- Hmgb2: (TS23, RNA in situ) PMID:21267068
- Mthfd1: (TS23, RNA in situ) PMID:21267068
- Grin3a: (TS23, RNA in situ) PMID:21267068
- Emb: (TS23, RNA in situ) PMID:21267068
- Phlda1: (TS23, RNA in situ) PMID:21267068
- Serpinb5: (TS23, RNA in situ) PMID:21267068
- Eif2s1: (TS23, RNA in situ) PMID:21267068
- Itga6: (TS23, RNA in situ) PMID:21267068
- Ahcyl2: (TS23, RNA in situ) PMID:21267068
- Pdgfa: (TS23, RNA in situ) PMID:21267068
- Epha2: (TS23, RNA in situ) PMID:21267068
- Lurap1l: (TS23, RNA in situ) PMID:21267068
- Slc26a1: (TS26, RT-PCR) PMID:39508796
- Txnrd1 (thioredoxin reductase 1): (TS23, RNA in situ) PMID:21267068
- Slc35g2: (TS23, RNA in situ) PMID:21267068
- Myh9: (TS23, RNA in situ) PMID:21267068
- Rassf9: (TS23, RNA in situ) PMID:21267068
- Cyp51: (TS23, RNA in situ) PMID:21267068
- Rnf138: (TS23, RNA in situ) PMID:21267068
- Krt10: (TS23, RNA in situ) PMID:21267068
- Rab6a: (TS23, RNA in situ) PMID:21267068
- Ier2: (TS23, RNA in situ) PMID:21267068
- Gm16434 (predicted gene 16434): (TS23, RNA in situ) PMID:21267068
- Amd2: (TS23, RNA in situ) PMID:21267068
- Tnc: (TS23, RNA in situ) PMID:21267068
- Pithd1: (TS23, RNA in situ) PMID:21267068
- Unc13c: (TS23, RNA in situ) PMID:21267068
- Pwwp3a: (TS23, RNA in situ) PMID:21267068
- Dkk1: (TS25, RNA in situ) PMID:38274045; (TS27, RNA in situ) PMID:38274045; 2 more
- Agpat5: (TS23, RNA in situ) PMID:21267068
- Dsp: (TS23, RNA in situ) PMID:21267068
- Trps1: (TS23, RNA in situ) PMID:21267068
- Chst15: (TS23, RNA in situ) PMID:21267068
- Dipk2a: (TS28, RNA in situ) PMID:18651652; (TS27, RNA in situ) PMID:18651652
- Spry2: (TS22, RNA in situ) PMID:34796774
- Gli3: (TS21, RNA in situ) PMID:9655803
- Nherf1: (TS23, RNA in situ) PMID:21267068
- Tcf25: (TS23, RNA in situ) PMID:21267068
- Orai2: (TS23, RNA in situ) PMID:21267068
- Ca12: (TS23, RNA in situ) PMID:21267068
- Uchl5: (TS23, RNA in situ) PMID:21267068
- Usp53 (ubiquitin specific peptidase 53): (TS23, RNA in situ) PMID:21267068
- Wasf1: (TS23, RNA in situ) PMID:21267068
- Cxcr4: (TS23, RNA in situ) PMID:21267068
- Arhgap24: (TS23, RNA in situ) PMID:21267068
- Zfp219: (TS23, RNA in situ) PMID:21267068
- Crym: (TS23, RNA in situ) PMID:21267068
- Sost: (TS28, RNA in situ) PMID:38274045; (TS27, RNA in situ) PMID:38274045
- Wnt10b: (TS21, RNA in situ) PMID:15136142
- Utp25: (TS23, RNA in situ) PMID:21267068
- Plekhg3: (TS23, RNA in situ) PMID:21267068
- Dctpp1: (TS23, RNA in situ) PMID:21267068
- Lrp4: (TS23, RNA in situ) PMID:21267068
- Mmd: (TS23, RNA in situ) PMID:21267068
- Arhgap11a: (TS23, RNA in situ) PMID:21267068
- Irf6: (TS23, RNA in situ) PMID:21267068
- Vangl2: (TS23, RNA in situ) PMID:21267068
- Akirin1 (akirin 1): (TS23, RNA in situ) PMID:21267068
- Kat2a: (TS23, RNA in situ) PMID:21267068
- Sack1f: (TS23, RNA in situ) PMID:21267068
- Pbk: (TS23, RNA in situ) PMID:21267068
- P4ha2: (TS23, RNA in situ) PMID:21267068
- Tonsl: (TS23, RNA in situ) PMID:21267068
- Adgrg1: (TS23, RNA in situ) PMID:21267068
- Acly: (TS23, RNA in situ) PMID:21267068
- Paral1: (TS23, RNA in situ) PMID:21267068
- Ak2: (TS23, RNA in situ) PMID:21267068
- Hes6: (TS23, RNA in situ) PMID:21267068
- Txnl4a (thioredoxin-like 4A): (TS23, RNA in situ) PMID:21267068
- Tmem254: (TS23, RNA in situ) PMID:21267068
- Ndnf: (TS23, RNA in situ) PMID:21267068
- Edaradd (EDAR associated via death domain): (TS23, RNA in situ) PMID:21267068
- Tpr: (TS23, RNA in situ) PMID:21267068
- Sp5: (TS23, RNA in situ) PMID:21267068
- Prxl2a: (TS23, RNA in situ) PMID:21267068
- Cldn10 (claudin 10): (TS23, RNA in situ) PMID:21267068
- Get3: (TS23, RNA in situ) PMID:21267068
- Rorb: (TS22, RT-PCR) PMID:23531410
- Krt15: (TS23, RNA in situ) PMID:21267068
- Daam2 (dishevelled associated activator of morphogenesis 2): (TS23, RNA in situ) PMID:21267068
- Krt7: (TS23, RNA in situ) PMID:21267068
- Pax9: (TS21, immunohistochemistry) PMID:20123092
- Robo1: (TS23, RNA in situ) PMID:21267068
- Acot7 (acyl-CoA thioesterase 7): (TS23, RNA in situ) PMID:21267068
- Pkp1: (TS23, RNA in situ) PMID:21267068
- Ist1: (TS23, RNA in situ) PMID:21267068
- Chst2: (TS23, RNA in situ) PMID:21267068
- Kyat1: (TS23, RNA in situ) PMID:21267068
- Spry4: (TS23, RNA in situ) PMID:21267068
- Erp44: (TS23, RNA in situ) PMID:21267068
- Tcaf2: (TS23, RNA in situ) PMID:21267068
- St14: (TS23, RNA in situ) PMID:21267068
- Preb: (TS23, RNA in situ) PMID:21267068
- Ankrd6: (TS23, RNA in situ) PMID:21267068
- Dhcr24: (TS23, RNA in situ) PMID:21267068
- Serinc5: (TS23, RNA in situ) PMID:21267068
- Cpap: (TS23, RNA in situ) PMID:21267068
- Psme3ip1 (proteasome activator subunit 3 interacting protein 1): (TS23, RNA in situ) PMID:21267068
- Ncam1: (TS22, immunohistochemistry) PMID:12489161; (TS22, RNA in situ) PMID:15604101
- Orc6: (TS23, RNA in situ) PMID:21267068
- Tmem132c: (TS23, RNA in situ) PMID:21267068
- Enpp1: (TS23, RNA in situ) PMID:21267068
- Ints15: (TS23, RNA in situ) PMID:21267068
- Ap1m2: (TS23, RNA in situ) PMID:21267068
- Gm3099: (TS23, RNA in situ) PMID:21267068
- Slc7a1: (TS23, RNA in situ) PMID:21267068
- Mrpl20: (TS23, RNA in situ) PMID:21267068
- Tpgs2: (TS23, RNA in situ) PMID:21267068
- Socs6: (TS23, RNA in situ) PMID:21267068
- Gem: (TS23, RNA in situ) PMID:21267068
- S1pr2: (TS23, RNA in situ) PMID:21267068
- Sem1: (TS23, RNA in situ) PMID:21267068
- Fubp3: (TS23, RNA in situ) PMID:21267068
- Prkci: (TS23, RNA in situ) PMID:21267068
- Msmo1 (methylsterol monoxygenase 1): (TS23, RNA in situ) PMID:21267068
- Fkbp1a: (TS23, RNA in situ) PMID:21267068
- Taco1: (TS23, RNA in situ) PMID:21267068
- Parvb: (TS23, RNA in situ) PMID:21267068
- Sms: (TS23, RNA in situ) PMID:21267068
- Nuak1: (TS23, RNA in situ) PMID:21267068
- Dsc2: (TS23, RNA in situ) PMID:21267068
- C1qtnf3: (TS23, RNA in situ) PMID:21267068
- Dact2: (TS23, RNA in situ) PMID:21267068
- Rnmt: (TS23, RNA in situ) PMID:21267068
- Hprt1: (TS23, RNA in situ) PMID:21267068
- Cdcp1: (TS23, RNA in situ) PMID:21267068
- Ckap5 (cytoskeleton associated protein 5): (TS23, RNA in situ) PMID:21267068
- Dcun1d5: (TS23, RNA in situ) PMID:21267068
- Srd5a1: (TS23, RNA in situ) PMID:21267068
- Ralgps2: (TS23, RNA in situ) PMID:21267068
- Kank1: (TS23, RNA in situ) PMID:21267068
- Acvr1b: (TS23, RNA in situ) PMID:21267068
- Krt6a: (TS23, RNA in situ) PMID:21267068
- Prim2: (TS23, RNA in situ) PMID:21267068
- Dbr1: (TS23, RNA in situ) PMID:21267068
- Psma1: (TS23, RNA in situ) PMID:21267068
- Amelx: (TS28, RNA in situ) PMID:3253061; (TS27, RNA in situ) PMID:3253061
- Trim29: (TS23, RNA in situ) PMID:21267068
- Ptgfr: (TS23, RNA in situ) PMID:21267068
- Dspp: (TS26, RT-PCR) PMID:39508796
- Cyp26c1: (TS22, RT-PCR) PMID:23531410
- Epb41l4a: (TS23, RNA in situ) PMID:21267068
- Htra1: (TS23, RNA in situ) PMID:21267068
- Ifngr1: (TS23, RNA in situ) PMID:21267068
- Pde9a: (TS23, RNA in situ) PMID:21267068
- Mical2: (TS23, RNA in situ) PMID:21267068
- Kif13a: (TS23, RNA in situ) PMID:21267068
- Irx3: (TS21, RNA in situ) PMID:11520674
- Olfm1: (TS23, RNA in situ) PMID:21267068
- Fiz1 (Flt3 interacting zinc finger protein 1): (TS23, RNA in situ) PMID:21267068
- Syncrip: (TS23, RNA in situ) PMID:21267068
- Mfsd2a: (TS23, RNA in situ) PMID:21267068
- Jmjd6: (TS23, RNA in situ) PMID:21267068
- Esyt3: (TS23, RNA in situ) PMID:21267068
- Vkorc1 (vitamin K epoxide reductase complex, subunit 1): (TS23, RNA in situ) PMID:21267068
- Mybbp1a: (TS23, RNA in situ) PMID:21267068
- Tfap2b: (TS23, RNA in situ) PMID:21267068; (TS21, RNA in situ) PMID:41253813
- Tmem132a: (TS23, RNA in situ) PMID:21267068
- Nefl: (TS23, RNA in situ) PMID:21267068
- Litaf: (TS23, RNA in situ) PMID:21267068
- Lrrc8d: (TS23, RNA in situ) PMID:21267068
- Me3: (TS23, RNA in situ) PMID:21267068
- Axin2: (TS23, RNA in situ) PMID:22753148; (TS23, RNA in situ) PMID:21267068
- Gpc1: (TS23, RNA in situ) PMID:21267068
- Grhl2: (TS23, RNA in situ) PMID:21267068
- Gm5648: (TS23, RNA in situ) PMID:21267068
- Trrap: (TS23, RNA in situ) PMID:21267068
- Actl6a (actin-like 6A): (TS23, RNA in situ) PMID:21267068
- Ctbp2: (TS23, RNA in situ) PMID:21267068
- Nme7: (TS23, RNA in situ) PMID:21267068
- Vgll4 (vestigial like family member 4): (TS23, RNA in situ) PMID:21267068
- Trim25 (tripartite motif-containing 25): (TS23, RNA in situ) PMID:21267068
- Dusp6: (TS23, RNA in situ) PMID:21267068
- Itgav: (TS23, RNA in situ) PMID:21267068
- Fgfr4: (TS22, RT-PCR) PMID:23531410
- Fgf1: (TS23, RNA in situ) PMID:21267068
- Trappc4: (TS23, RNA in situ) PMID:21267068
- 1810055G02Rik: (TS23, RNA in situ) PMID:21267068
- Fat2: (TS23, RNA in situ) PMID:21267068
- Grem1 (gremlin 1, DAN family BMP antagonist): (TS25, RNA in situ) PMID:22302143
- Ncapg: (TS23, RNA in situ) PMID:21267068
- Kctd1: (TS24, RNA in situ) PMID:33460639; (TS23, RNA in situ) PMID:21267068
- Ppil1: (TS23, RNA in situ) PMID:21267068
- Mcfd2: (TS23, RNA in situ) PMID:21267068
- En1: (TS23, RNA in situ) PMID:21267068
- Lss: (TS23, RNA in situ) PMID:21267068
- Inhba: (TS23, RNA in situ) PMID:21267068
- Pitrm1 (pitrilysin metallepetidase 1): (TS23, RNA in situ) PMID:21267068
- Ifrd1: (TS23, RNA in situ) PMID:21267068
- Lrrc42: (TS23, RNA in situ) PMID:21267068
- Pfkp (phosphofructokinase, platelet): (TS23, RNA in situ) PMID:21267068
- Eppk1: (TS23, RNA in situ) PMID:21267068
- Slc39a4: (TS23, RNA in situ) PMID:21267068
- Furin: (TS23, RNA in situ) PMID:21267068
- Fgd1: (TS23, RNA in situ) PMID:21267068
- Rab23: (TS27, RNA in situ) PMID:15721142
- Atosa: (TS23, RNA in situ) PMID:21267068
- Cgnl1: (TS23, RNA in situ) PMID:21267068
- Gmnn: (TS23, RNA in situ) PMID:21267068
- Jag2: (TS23, RNA in situ) PMID:21267068
- Scd3: (TS23, RNA in situ) PMID:21267068
- Frzb (frizzled-related protein): (TS23, RNA in situ) PMID:21267068
- Mpped1: (TS23, RNA in situ) PMID:21267068
- Psma3: (TS23, RNA in situ) PMID:21267068
- Col27a1: (TS26, RNA in situ) PMID:12766169
- Kcnmb4: (TS23, RNA in situ) PMID:21267068
- Mki67: (TS26, immunohistochemistry) PMID:39508796
- Ivns1abp: (TS23, RNA in situ) PMID:21267068
- Psmb3 (proteasome (prosome, macropain) subunit, beta type 3): (TS23, RNA in situ) PMID:21267068
- Brca1: (TS23, RNA in situ) PMID:21267068
- Foxn2 (forkhead box N2): (TS23, RNA in situ) PMID:21267068
- Mycn: (TS23, RNA in situ) PMID:21267068
- Zmat4: (TS23, RNA in situ) PMID:21267068
- Fermt1: (TS23, RNA in situ) PMID:21267068
- Spint2: (TS23, RNA in situ) PMID:21267068
- Nav1: (TS23, RNA in situ) PMID:21267068
- Aimp2: (TS23, RNA in situ) PMID:21267068
- Tbrg1: (TS23, RNA in situ) PMID:21267068
- Maf: (TS23, RNA in situ) PMID:21267068
- Syn1: (TS23, RNA in situ) PMID:21267068
- Ifitm7: (TS23, RNA in situ) PMID:21267068
- Alox12e (arachidonate lipoxygenase, epidermal): (TS23, RNA in situ) PMID:21267068
- Smc4: (TS23, RNA in situ) PMID:21267068
- Lamc2: (TS23, RNA in situ) PMID:21267068
- Ripk3: (TS23, RNA in situ) PMID:21267068
- Melk: (TS23, RNA in situ) PMID:21267068
- Specc1 (sperm antigen with calponin homology and coiled-coil domains 1): (TS23, RNA in situ) PMID:21267068
- Itga3: (TS23, RNA in situ) PMID:21267068
- Krt80: (TS23, RNA in situ) PMID:21267068
- F11r: (TS23, RNA in situ) PMID:21267068
- Timp1 (tissue inhibitor of metalloproteinase 1): (TS23, RNA in situ) PMID:21267068
- Acvr2b (activin receptor IIB): (TS23, RNA in situ) PMID:21267068
- Zfp354c: (TS24, immunohistochemistry) PMID:12070276
- Ash2l: (TS23, RNA in situ) PMID:21267068
- Hes1 (hes family bHLH transcription factor 1): (TS23, RNA in situ) PMID:21267068
- Unc5d (unc-5 netrin receptor D): (TS23, RNA in situ) PMID:21267068

Further genes annotated to more specific terms (33):
Rbp1 Alcam Cdh1 Egr1 Itgb5 Tfap2a Myc Dlx2 Nectin2 Bmpr1a Ppp3ca Ppp3r1 Aldh1a1 Bmpr1b Ptch2 Aldh1a2 Snai1 Lrrn3 Pgk1 Sox2 Runx3 Appl2 Hhip Ppp3cb Slitrk6
Barx1 Dlx5 Runx2 Dlx1 Aldh1a3 Pcna Tbx2 Msx1

Structure: upper jaw molar
Identifier: EMAPA:17942
Parent terms: is a molar; part of upper jaw tooth
Child terms with annotated genes: upper jaw molar epithelium (51); upper jaw molar mesenchyme (44)
